Organism: Caenorhabditis elegans
Source: Alliance of Genome Resources disease annotations
Evidence codes: IEA electronic annotation

Associated genes (2):
- smn-1 (Tudor domain-containing protein): implicated via orthology, IEA based on SMN1 (Hsa), SMN2 (Hsa), Smn (Dme)
- mel-46 (ATP-dependent RNA helicase;Helicase C-terminal domain-containing protein): implicated via orthology, IEA based on Gem3 (Dme)

Further genes annotated to more specific terms (3):
asah-1, asah-2, vps-54

Disease: childhood spinal muscular atrophy
A spinal muscular atrophy that is associated with the survival of motor neuron protein in childhood and that has material basis in variation in the SMN gene.
Identifier: DOID:0060160
Synonyms: spinal muscular atrophies of childhood; spinal muscular atrophy 1; spinal muscular atrophy of childhood; survival motor neuron spinal muscular atrophy
Parent terms: is a spinal muscular atrophy; is a Nervous System Heredodegenerative Disorders
Child terms with annotated genes: intermediate spinal muscular atrophy (1); spinal muscular atrophy with progressive myoclonic epilepsy (2); juvenile spinal muscular atrophy (1); Werdnig-Hoffmann disease (2)
